Disease: pre-eclampsia
Species: Danio rerio
Database: Alliance of Genome Resources disease annotations
Description: A hypertension occurring during pregnancy characterized by large amounts of protein in the urine (proteinuria) and edema, usually by the last trimester of pregnancy.
Identifier: DOID:10591
Synonyms: edema proteinuria hypertension gestosis; EPH complex; EPH Gestosis; gestational hypertension; hypertension induced by pregnancy; PEE
Parent terms: is a Pregnancy-Induced Hypertension
Child terms with annotated genes: mild pre-eclampsia (1); severe pre-eclampsia (14); eclampsia (1)
Evidence codes: IEA electronic annotation

Associated genes (173):
- ace: implicated via orthology, IEA based on ACE (Hsa)
- acvr2ba (activin A receptor type 2Ba): marker via orthology, IEA based on ACVR2B (Hsa)
- add1: marker via orthology, IEA based on ADD1 (Hsa)
- agt (angiotensinogen): implicated via orthology, IEA based on AGT (Hsa)
- apela: implicated via orthology, IEA based on Apela (Mmu)
- arid1aa: marker via orthology, IEA based on ARID1A (Hsa)
- arid1ab: marker via orthology, IEA based on ARID1A (Hsa)
- asb4: implicated via orthology, IEA based on Asb4 (Mmu)
- atp2b1a: marker via orthology, IEA based on ATP2B1 (Hsa)
- atp2b1b (ATPase plasma membrane Ca2+ transporting 1b): marker via orthology, IEA based on ATP2B1 (Hsa)
- atp2b2: marker via orthology, IEA based on ATP2B2 (Hsa)
- atp2b3a: marker via orthology, IEA based on ATP2B3 (Hsa)
- atp2b3b: marker via orthology, IEA based on ATP2B3 (Hsa)
- atp2b4: marker via orthology, IEA based on ATP2B4 (Hsa)
- c3a.1: implicated via orthology, IEA based on C3 (Rno)
- c3a.2: implicated via orthology, IEA based on C3 (Rno)
- c3a.4 (complement C3a, tandem duplicate 4): implicated via orthology, IEA based on C3 (Rno)
- calb1: marker via orthology, IEA based on CALB1 (Hsa)
- ccl35.1: marker via orthology, IEA based on Ccl5 (Rno)
- ccl35.2: marker via orthology, IEA based on Ccl5 (Rno)
- cd40: marker via orthology, IEA based on CD40 (Hsa)
- cd40lg: implicated via orthology, IEA based on Cd40lg (Rno) | marker via orthology, IEA based on CD40LG (Hsa)
- cdkn1ca: implicated via orthology, IEA based on Cdkn1c (Mmu)
- cdkn1cb: implicated via orthology, IEA based on Cdkn1c (Mmu)
- clu: implicated via orthology, IEA based on CLU (Hsa)
- comta: implicated via orthology, IEA based on Comt (Mmu)
- comtb: implicated via orthology, IEA based on Comt (Mmu)
- corin: implicated via orthology, IEA based on CORIN (Hsa)
- crebbpa: marker via orthology, IEA based on CREBBP (Hsa)
- crebbpb: marker via orthology, IEA based on CREBBP (Hsa)
- cst3: marker via orthology, IEA based on CST3 (Hsa)
- cubn: marker via orthology, IEA based on CUBN (Hsa)
- cyp11c1: implicated via orthology, IEA based on CYP11B2 (Hsa)
- cyp24a1 (cytochrome P450 family 24 subfamily A member 1): marker via orthology, IEA based on CYP24A1 (Hsa)
- cyp27b1: marker via orthology, IEA based on CYP27B1 (Hsa)
- cyp2ad2: marker via orthology, IEA based on CYP2J2 (Hsa)
- cyp2ad3: marker via orthology, IEA based on CYP2J2 (Hsa)
- cyp2ad6: marker via orthology, IEA based on CYP2J2 (Hsa)
- cyp2ae1: marker via orthology, IEA based on CYP2J2 (Hsa)
- cyp2j20: marker via orthology, IEA based on CYP2J2 (Hsa)
- cyp2n13: marker via orthology, IEA based on CYP2J2 (Hsa)
- cyp2p10 (cytochrome P450, family 2, subfamily P, polypeptide 10): marker via orthology, IEA based on CYP2J2 (Hsa)
- cyp2p6: marker via orthology, IEA based on CYP2J2 (Hsa)
- cyp2p7: marker via orthology, IEA based on CYP2J2 (Hsa)
- cyp2p8: marker via orthology, IEA based on CYP2J2 (Hsa)
- cyp2p9: marker via orthology, IEA based on CYP2J2 (Hsa)
- cyp2r1: marker via orthology, IEA based on CYP2R1 (Hsa)
- cyp2v1: marker via orthology, IEA based on CYP2J2 (Hsa)
- dab2ipa: marker via orthology, IEA based on DAB2IP (Hsa)
- dab2ipb: marker via orthology, IEA based on DAB2IP (Hsa)
- ebag9 (estrogen receptor binding site associated antigen 9): marker via orthology, IEA based on EBAG9 (Hsa)
- ebi3: marker via orthology, IEA based on Ebi3 (Rno)
- edn2: marker via orthology, IEA based on EDN2 (Hsa)
- eng: implicated via orthology, IEA based on Eng (Rno) | marker via orthology, IEA based on ENG (Hsa)
- entpd1: marker via orthology, IEA based on ENTPD1 (Hsa)
- epas1a: marker via orthology, IEA based on EPAS1 (Hsa)
- epas1b: marker via orthology, IEA based on EPAS1 (Hsa)
- ephx1: implicated via orthology, IEA based on EPHX1 (Hsa)
- ephx5: implicated via orthology, IEA based on EPHX1 (Hsa)
- erbb2: marker via orthology, IEA based on ERBB2 (Hsa)
- esr2a: implicated via orthology, IEA based on ESR2 (Hsa)
- esr2b: implicated via orthology, IEA based on ESR2 (Hsa)
- f2: implicated via orthology, IEA based on F2 (Hsa)
- f2r: marker via orthology, IEA based on F2R (Hsa)
- f3a: marker via orthology, IEA based on F3 (Hsa)
- f3b: marker via orthology, IEA based on F3 (Hsa)
- f5: implicated via orthology, IEA based on F5 (Hsa)
- fabp4a: marker via orthology, IEA based on FABP4 (Hsa)
- fabp4b: marker via orthology, IEA based on FABP4 (Hsa)
- fas: implicated via orthology, IEA based on FAS (Hsa)
- faslg: implicated via orthology, IEA based on FASLG (Hsa)
- flt1: implicated via orthology, IEA based on FLT1 (Hsa)
- gamt: marker via orthology, IEA based on GAMT (Hsa)
- gata2a: marker via orthology, IEA based on GATA2 (Hsa)
- gata2b: marker via orthology, IEA based on GATA2 (Hsa)
- gatm: marker via orthology, IEA based on GATM (Hsa)
- gc: marker via orthology, IEA based on GC (Hsa)
- gpx1a: marker via orthology, IEA based on GPX1 (Hsa)
- gpx1b (glutathione peroxidase 1b): marker via orthology, IEA based on GPX1 (Hsa)
- gpx3: marker via orthology, IEA based on GPX3 (Hsa)
- gpx4a: marker via orthology, IEA based on GPX4 (Hsa)
- gpx4b: marker via orthology, IEA based on GPX4 (Hsa)
- gsna: marker via orthology, IEA based on GSN (Hsa)
- gsnb: marker via orthology, IEA based on GSN (Hsa)
- gstp1.1: implicated via orthology, IEA based on GSTP1 (Hsa)
- gstp1.2: implicated via orthology, IEA based on GSTP1 (Hsa)
- hif1aa (hypoxia inducible factor 1 subunit alpha a): marker via orthology, IEA based on HIF1A (Hsa)
- hif1ab (hypoxia inducible factor 1 subunit alpha b): marker via orthology, IEA based on HIF1A (Hsa)
- hnf1a: implicated via orthology, IEA based on HNF1A (Hsa)
- hp: marker via orthology, IEA based on HP (Hsa) | implicated via orthology, IEA based on HP (Hsa)
- hsd11b1la: implicated via orthology, IEA based on HSD11B1 (Hsa)
- icam3: implicated via orthology, IEA based on Icam1 (Rno)
- ido1: implicated via orthology, IEA based on Ido1 (Mmu)
- il1fma: marker via orthology, IEA based on IL1RN (Hsa)
- il6: marker via orthology, IEA based on Il6 (Rno)
- im:7151449: implicated via orthology, IEA based on CD46 (Hsa)
- iscua: marker via orthology, IEA based on ISCU (Hsa)
- iscub: marker via orthology, IEA based on ISCU (Hsa)
- itga4: marker via orthology, IEA based on Itga4 (Rno)
- itgam.2: marker via orthology, IEA based on ITGAM (Hsa)
- itpr1a: marker via orthology, IEA based on ITPR1 (Hsa)
- itpr1b: marker via orthology, IEA based on ITPR1 (Hsa)
- itpr2 (inositol 1,4,5-trisphosphate receptor, type 2): marker via orthology, IEA based on ITPR2 (Hsa)
- itpr3: marker via orthology, IEA based on ITPR3 (Hsa)
- kcnn4: marker via orthology, IEA based on KCNN4 (Hsa)
- kiss1: marker via orthology, IEA based on KISS1 (Hsa)
- lepa: marker via orthology, IEA based on Lep (Rno)
- lepr (leptin receptor): marker via orthology, IEA based on Lepr (Rno)
- mhc1uba: implicated via orthology, IEA based on HLA-A (Hsa)
- mhc1uma: implicated via orthology, IEA based on HLA-A (Hsa)
- mhc1zba (major histocompatibility complex class I ZBA): implicated via orthology, IEA based on HLA-A (Hsa)
- mhc1zca: implicated via orthology, IEA based on HLA-A (Hsa)
- mhc1zda: implicated via orthology, IEA based on HLA-A (Hsa)
- mhc1zea: implicated via orthology, IEA based on HLA-A (Hsa)
- mhc1zfa: implicated via orthology, IEA based on HLA-A (Hsa)
- mhc1zja: implicated via orthology, IEA based on HLA-A (Hsa)
- mhc2d8.45b1: implicated via orthology, IEA based on HLA-DQB1 (Hsa)
- mhc2dab (major histocompatibility complex class II DAB gene): implicated via orthology, IEA based on HLA-DQB1 (Hsa)
- mhc2dbb: implicated via orthology, IEA based on HLA-DQB1 (Hsa)
- mhc2dcb: implicated via orthology, IEA based on HLA-DQB1 (Hsa)
- mhc2dgb: implicated via orthology, IEA based on HLA-DQB1 (Hsa)
- mir126a: marker via orthology, IEA based on MIR126 (Hsa)
- mir144: marker via orthology, IEA based on MIR144 (Hsa)
- mmp2: marker via orthology, IEA based on MMP2 (Hsa)
- mmp9: marker via orthology, IEA based on MMP9 (Hsa)
- notch2: implicated via orthology, IEA based on Notch2 (Mmu)
- nr1h3: marker via orthology, IEA based on NR1H3 (Hsa)
- ogg1: marker via orthology, IEA based on OGG1 (Hsa)
- pde5ab: implicated via orthology, IEA based on Pde5a (Rno)
- pecam1a: implicated via orthology, IEA based on PECAM1 (Hsa)
- pecam1b: implicated via orthology, IEA based on PECAM1 (Hsa)
- pgfa: marker via orthology, IEA based on PGF (Hsa), Pgf (Rno)
- pgfb: marker via orthology, IEA based on PGF (Hsa)
- pparg: implicated via orthology, IEA based on PPARG (Hsa)
- proca: implicated via orthology, IEA based on PROC (Hsa)
- ptgs1: implicated via orthology, IEA based on Ptgs1 (Mmu)
- ptpn2a: marker via orthology, IEA based on PTPN2 (Hsa)
- ptpn2b: marker via orthology, IEA based on PTPN2 (Hsa)
- rbp4 (retinol binding protein 4, plasma): marker via orthology, IEA based on RBP4 (Hsa)
- ren: marker via orthology, IEA based on REN (Hsa)
- robo1: marker via orthology, IEA based on ROBO1 (Hsa)
- robo4: marker via orthology, IEA based on ROBO4 (Hsa)
- ryr1a: marker via orthology, IEA based on RYR1 (Hsa)
- ryr1b: marker via orthology, IEA based on RYR1 (Hsa)
- ryr2a: marker via orthology, IEA based on RYR2 (Hsa)
- ryr2b: marker via orthology, IEA based on RYR2 (Hsa)
- ryr3: marker via orthology, IEA based on RYR3 (Hsa)
- serpina1: marker via orthology, IEA based on SERPINA1 (Hsa)
- serpina1l: marker via orthology, IEA based on SERPINA1 (Hsa)
- serpine1: marker via orthology, IEA based on SERPINE1 (Hsa)
- serpinf2a: marker via orthology, IEA based on SERPINF2 (Hsa)
- serpinf2b: marker via orthology, IEA based on SERPINF2 (Hsa)
- si:ch211-226m16.2: marker via orthology, IEA based on CHI3L1 (Hsa)
- si:ch211-241b2.5: marker via orthology, IEA based on Cd274 (Rno)
- si:ch73-208g10.1: implicated via orthology, IEA based on Icam1 (Rno)
- slc2a1a (solute carrier family 2 member 1a): marker via orthology, IEA based on SLC2A1 (Hsa)
- slc2a1b: marker via orthology, IEA based on SLC2A1 (Hsa)
- stox1 (storkhead box 1): implicated via orthology, IEA based on STOX1 (Hsa)
- tfpia: marker via orthology, IEA based on TFPI (Hsa)
- tlr3: marker via orthology, IEA based on Tlr3 (Rno)
- tlr4ba: marker via orthology, IEA based on TLR4 (Hsa)
- tnfa: marker via orthology, IEA based on Tnf (Rno) | implicated via orthology, IEA based on TNF (Hsa)
- tnfb: implicated via orthology, IEA based on TNF (Hsa)
- tnfrsf1b: implicated via orthology, IEA based on TNFRSF1B (Hsa)
- trpv6 (transient receptor potential cation channel, subfamily V, member 6): marker via orthology, IEA based on TRPV5 (Hsa), TRPV6 (Hsa)
- uts2a: marker via orthology, IEA based on UTS2 (Hsa)
- uts2b: marker via orthology, IEA based on UTS2 (Hsa)
- vdra: marker via orthology, IEA based on VDR (Hsa)
- vdrb: marker via orthology, IEA based on VDR (Hsa)
- vegfaa: implicated via orthology, IEA based on VEGFA (Hsa)
- vegfab: implicated via orthology, IEA based on VEGFA (Hsa)
- zgc:113828 (zgc:113828): marker via orthology, IEA based on SERPINA1 (Hsa)
- zgc:56622: marker via orthology, IEA based on AKR1C3 (Hsa)

Further genes annotated to more specific terms (8):
apex1 erap1b lnpep acvr1l adamts13 col4a2 erap2 erap1a
